Organism: Rattus norvegicus
Source: Gene Ontology annotations
Aspect: biological process
Evidence codes: IEA electronic annotation; ISO sequence orthology

Genes annotated directly (1):
- Atp2b4 (ATPase plasma membrane Ca2+ transporting 4): involved in, IEA; ISO

GO term: negative regulation of arginine catabolic process
Any process that stops, prevents or reduces the frequency, rate or extent of arginine catabolic process.
Identifier: GO:1900082
Synonyms: down regulation of arginine breakdown; down regulation of arginine catabolic process; down regulation of arginine catabolism; down regulation of arginine degradation; down-regulation of arginine breakdown; down-regulation of arginine catabolic process
Parent terms: is a negative regulation of amine catabolic process; is a negative regulation of amino acid metabolic process; is a negative regulation of small molecule metabolic process; is a regulation of arginine catabolic process
Regulates: negatively regulates L-arginine catabolic process
